GO term: negative regulation of glutamate receptor signaling pathway
Species: Rattus norvegicus
Database: Gene Ontology annotations
Description: Any process that stops, prevents or reduces the frequency, rate or extent of glutamate receptor signaling pathway.
Identifier: GO:1900450
Synonyms: down regulation of glutamate receptor signaling pathway; down regulation of glutamate signaling pathway; down regulation of glutamate signalling pathway; down-regulation of glutamate receptor signaling pathway; down-regulation of glutamate signaling pathway; down-regulation of glutamate signalling pathway
Parent terms: is a negative regulation of signal transduction; is a regulation of glutamate receptor signaling pathway
Regulates: negatively regulates glutamate receptor signaling pathway
Aspect: biological process
Evidence codes: IDA direct assay; IEA electronic annotation; ISO sequence orthology

Genes annotated directly (2):
- Ephb2 (Eph receptor B2): involved in, IEA; ISO
- Cx3cl1 (C-X3-C motif chemokine ligand 1): involved in, IDA PMID:16019082
